# Recurrent bronchitis

Organism: Homo sapiens
Source: Enrichr library DisGeNET
Set type: genes associated with a disease
Resource: https://www.disgenet.org

Genes (29):
ATM, C1R, CD19, CD79A, CD79B, CD81, CR2, DNAAF1, DRC4, GNPTAB, HYDIN, ICOS, IL2RG, IRF4, MGP, MS4A1, NBN, NFKB1, NFKB2, PLG, PRKCD, RPGR, SFTPD, TAP1, TAP2,
TAPBP, TNFRSF13B, TNFRSF13C, TNFSF12
